# GTF2IRD2B (GTF2I repeat domain containing 2B)

Organism: Homo sapiens
Source: ChEA3 tissue library, colon
Content: genes co-expressed with the factor in samples of this tissue

Co-expressed genes (300):
NPHP3, GTF2IRD2, ZNF44, DMAC2L, ACOT11, AMY2B, ZNF844, ZC3H6, CATSPER2, LARGE1, PBX1, LRIG2, GOLGA2P5, SZT2, PCSK7, ACACB, CACNB2, GATAD1, RRN3P1, FBXL20, GK5, DAPK2, LRRC37A2, ZNF224, ABCA6,
TRIM56, CBFA2T2, NEGR1, CAPS, ZNF83, KLF8, STARD9, ENOSF1, MPV17L, RYR3, NPIPB4, ZNF440, PAN3, BCLAF3, TRPV1, ZNF605, MRNIP, TRAPPC12, TRMT9B, SLC25A16, ZNF587, LRCH3, ABCA10, SCAND2P, PDE4DIP,
ZNF500, ABCA9, PIK3C3, EEF2K, MDM4, KCNC4, ZNF529, ZNF37BP, ZFP14, SLC19A3, TTC28, ALPK1, LPIN3, KCNB1, SP100, PCDHGB8P, ZNF774, MYORG, DNAH7, ZNF320, C2orf92, KAT6B, CLIP1, PLEKHA5, VPS53,
ASPA, MAGI2, SIRT5, TIGD1, MED28, ZNF891, PDE6A, ZNF514, BMPR1A, MAP3K13, CLN3, USP54, USP32P2, ZNF788P, SPPL2A, CFLAR, INPP5B, KCTD18, SV2B, CECR7, IPO5P1, TRIM52, ZNF549, ZNF611, FNTA,
SCART1, PPARGC1B, TFDP2, ZNF667, NFX1, ZNF432, DISP2, ATP6V0A2, CCDC30, MPPED2, ZNF626, ZNF621, ZNF493, FRRS1L, SYNE1, LIMD1, MICAL3, UNC80, SECISBP2, MAVS, MROH7-TTC4, SPECC1, PTGR3, SSTR2, ZNF471,
HYPK, HECTD4, ZNF559, NCBP3, SBF2, ZNF333, PTEN, RRN3P3, CACNA1D, GSTM2, PLA2R1, CTD-2554C21.2, LASP1NB, ZNF562, CYB5R5, EFCAB12, TLCD2, FPGT-TNNI3K, PDE3B, SLC1A6, L3MBTL4, MAPKAPK5, SLC15A2, TTC34, FAM228B,
RPS6KA5, RBSN, CLN5, ZNF813, GFOD2, HNRNPA1P54, ICA1L, TACC2, ME2, ZNF208, PLCE1, SETDB2, WHAMMP3, H6PD, SLC22A25, TSC1, ZNF445, ZNF264, SLC13A4, RAB21, GABPB2, ZNF814, AKR1B15, ZNF780B, CSPG4P12,
TTLL3, CCDC125, SLC30A4, ZNF383, DNMT3A, YIPF4, CSAD, CCDC144A, ZNF419, EMP2, ZNF26, ZNF542P, TMEM106B, ERVW-1, ZNF571, CES4A, ZSCAN30, CFL1P1, ZNF506, RP11-453N18.1, KIAA2012, HMGN2P46, DNAH1, ZNF382, RP11-124L9.2,
ZNF470, OLA1P3, KLRD1, RP11-9J18.1, ARIH1, PLEKHH2, ZNF527, NOS1, CEP89, ZNF675, NRDE2, MYO9A, PGBD2, PRDM5, RABGAP1L, SPTLC3, RPP14, TTC6, WDR59, STK33, FBXO9, AACS, ARHGAP28, GOLGA8R, PCDHGA8,
ADCY2, HEMK1, SPIRE2, EFCAB6, RP11-597D13.7, PLEKHM3, GALR1, ESR2, RDH16, ETFBKMT, ZNF8, ANKS3, POU5F2, ECHDC2, FGF13, ARSD, FBXO15, LPP, ZNF483, DBT, STAG3L3, NOS2P3, SLC7A14, MCF2L2, FAM135B,
SLC25A45, CEP44, ZNF652, ADAM32, PLEKHA1, COL28A1, NUMA1, CFAP92, PDE11A, ZNF486, WNT2B, CFAP69, ZNF154, NANOG, EFCAB3, SPATA6L, ZNF554, GTF2IP7, PKD1L2, F2RL3, RP11-58E21.1, PEX26, ANAPC16, HYDIN, AL023806.1,
RNF125, AP002962.1, CADM2, CNTN3, GCSAML, COLEC12, S100PBP, CCL16, ZNF442, ZBTB37, ZNF101, FAM186A, KIF6, ADGRD2, HYDIN2, ZNF785, LINC00680, EPPIN, CLK3, STAG3L2, NUDT9, DOCK7, ZNF765, ZNF548, HTN3
